# inclusion body myopathy with early-onset Paget disease of bone with or without frontotemporal dementia 2

Organism: Caenorhabditis elegans
Source: Alliance of Genome Resources disease annotations
Evidence codes: IEA electronic annotation

An inclusion body myopathy with Paget disease of bone and frontotemporal dementia that has material basis in heterozygous mutation in HNRPA2B1 on 7p15.2.

Associated genes (1):
- hrpa-1 (Heterogeneous nuclear ribonucleoprotein A1): implicated via orthology, IEA based on HNRNPA2B1 (Hsa)

Identifier: DOID:0111384
Synonyms: IBMPFD2; Inclusion Body Myopathy with Early-Onset Paget Disease with or without Frontotemporal Dementia 2; MSP2; multisystem proteinopathy 2
Parent terms: is a autosomal dominant disease; is a inclusion body myopathy with Paget disease of bone and frontotemporal dementia
